chromosome 15q24 deletion syndrome
Danio rerio, Alliance of Genome Resources disease annotations

A chromosomal deletion syndrome that is characterized by dysmorphic facial features, intellectual disability and seizure, has material basis in autosomal dominant inheritance of mutation in the SIN3A gene causing partial deletion of the long arm of chromosome 15.

Identifier: DOID:0060395
Synonyms: 15q24 deletion; 15q24 microdeletion; 15q24 microdeletion syndrome; interstitial deletion of chromosome 15q24; SIN3A-related condition; SIN3A-related intellectual disability syndrome
Parent terms: is a autosomal dominant disease; is a chromosomal deletion syndrome; is a intellectual disability
Evidence codes: IEA electronic annotation

Associated genes (2):
- sin3aa (SIN3 transcription regulator family member Aa): implicated via orthology, IEA based on SIN3A (Hsa)
- sin3ab (SIN3 transcription regulator family member Ab): implicated via orthology, IEA based on SIN3A (Hsa)
